Organism: Drosophila melanogaster
Source: Gene Ontology annotations
Aspect: biological process
Evidence codes: IGI genetic interaction; IMP mutant phenotype

Genes annotated directly (3):
- gcm (glial cells missing): involved in, IMP PMID:25046770
- repo (reversed polarity): involved in, IGI with drpr PMID:25046770; IGI with NimC4 PMID:25046770; IMP PMID:25046770
- tim (timeless): involved in, IMP PMID:22253593

Further genes annotated to more specific terms (12):
eater, CaBP1, prtp, PGRP-SC1a, PGRP-SC1b, hemo, drpr, PGRP-LE, Rel, srp, Bfc, ClC-b

GO term: regulation of phagocytosis
Any process that modulates the frequency, rate or extent of phagocytosis, the process in which phagocytes engulf external particulate material.
Identifier: GO:0050764
Parent terms: is a regulation of endocytosis
Regulates: regulates phagocytosis
Child terms with annotated genes: positive regulation of phagocytosis (13); regulation of phagocytosis, engulfment (1); regulation of apoptotic cell clearance (4)
